Relations of Homo sapiens FAM13A in curated interaction databases, through Pathway Commons

FAM13A interacts with AHCYL1 (IntAct/BioGRID) [PMID 32203420, 33961781]; AHCYL2 (IntAct/BioGRID) [PMID 32203420, 33961781]; AR (HPRD) [PMID 12415108, 15466214]; BAG6 (HPRD) [PMID 16169070]; CFAP97 (IntAct) [PMID 31900205]; CREBBP (HPRD) [PMID 11481323]; EDC4 (IntAct) [PMID 31900205]; EP300 (HPRD) [PMID 11481323]; ERP44 (IntAct/BioGRID) [PMID 26496610]; ESR1 (HPRD) [PMID 11481323]; ESR2 (HPRD) [PMID 12415108]; FBXO6 (BioGRID) [PMID 22268729]; FLNB (IntAct) [PMID 31900205]; HGS (HPRD) [PMID 16352611]; HNF4A (BIND) [PMID 14988562]; HNRNPL (BioGRID) [PMID 28611215]; HSPA8 (IntAct) [PMID 31900205]; MPP1 (IntAct/BioGRID) [PMID 26496610]; MYO6 (BioGRID) [PMID 35271311]; NR3C1 (HPRD) [PMID 12415108]; PCNA (IntAct/BioGRID) [PMID 26496610]; PPP2CA (IntAct/BioGRID) [PMID 32203420]; PPP2R1A (IntAct/BioGRID) [PMID 26496610, 32203420]; PPP2R3B (IntAct/BioGRID) [PMID 32203420]; PPP2R5A (BioGRID) [PMID 33961781].
FAM13A interacts with PPP2R5C (IntAct/BioGRID) [PMID 32203420]; PPP2R5E (IntAct/BioGRID) [PMID 31900205, 32203420]; RAC1 (BioGRID) [PMID 32203420]; RB1 (HPRD) [PMID 12682072]; RTEL1 (BioGRID) [PMID 26496610]; SFN (IntAct/BioGRID) [PMID 36931259]; SHANK3 (IntAct/BioGRID) [PMID 21653829]; SHMT2 (BioGRID) [PMID 22658674]; SMAD9 (HPRD) [PMID 15231748]; SRC (HPRD) [PMID 12415108, 15466214]; STK38L (IntAct) [PMID 30108113]; TBC1D5 (IntAct) [PMID 31900205]; TBCCD1 (IntAct/BioGRID) [PMID 28514442, 33961781]; TOM1L1 (HPRD) [PMID 16169070]; UNC119 (IntAct/BioGRID) [PMID 28514442, 33961781]; UNC119B (BioGRID) [PMID 33961781]; VIRMA (BioGRID) [PMID 29507755]; YES1 (BioGRID) [PMID 33961781]; YWHAB (IntAct/BioGRID) [PMID 28514442, 31900205, 33961781]; YWHAE (BioGRID) [PMID 35271311]; YWHAG (IntAct/BioGRID) [PMID 28514442, 33961781, 35271311, 36931259]; YWHAH (IntAct/BioGRID) [PMID 28514442, 33961781, 36931259]; YWHAQ (IntAct/BioGRID) [PMID 36931259]; YWHAZ (IntAct/BioGRID) [PMID 28514442, 33961781, 35271311, 36931259].